Organism: Caenorhabditis elegans
Source: WormBase phenotype annotations

Genes whose perturbation gives this phenotype (3):
- K09E4.1 (Protein kinase domain-containing protein): (RNAi) WBPaper00049410
- let-413 (PDZ domain-containing protein;Protein Scribble homolog let-413): (RNAi) WBPaper00032467
- cacn-1 (Splicing factor Cactin): (RNAi) WBPaper00049410

Further genes annotated to more specific terms (14):
- clh-3 (Chloride channel protein;Chloride channel protein clh-3)
- gdi-1 (Rab GDP dissociation inhibitor)
- goa-1 (Guanine nucleotide-binding protein G(o) subunit alpha)
- itr-1 (Inositol 1,4,5-trisphosphate receptor itr-1)
- kin-2 (cAMP-dependent protein kinase regulatory subunit)
- let-23 (Receptor tyrosine-protein kinase let-23;receptor protein-tyrosine kinase)
- lev-11 (Levamisole resistant protein 11;Tropomyosin;Tropomyosin isoforms a/b/d/f;Tropomyosin isoforms c/e)
- pat-10 (EF-hand domain-containing protein)
- pezo-1 (Piezo-type mechanosensitive ion channel component 1)
- plc-1 (1-phosphatidylinositol 4,5-bisphosphate phosphodiesterase epsilon-1;Phosphoinositide phospholipase C)
- plc-3 (1-phosphatidylinositol 4,5-bisphosphate phosphodiesterase gamma plc-3)
- stim-1 (Stromal interaction molecule 1)
- vab-1 (Ephrin receptor 1)
- vav-1 (Protein vav;Protein vav-1)

Phenotype: somatic sheath physiology variant
Animals exhibit variations in any physical or chemical process required for cells as a collective unit of the somatic sheath system to carry out their normal functions or activities or be able to perceive and respond to stimuli, compared to control animals.
Identifier: WBPhenotype:0001198
Parent terms: is a hermaphrodite physiology variant; is a muscle cell physiology variant; is a somatic gonad physiology variant
Child terms with annotated genes: gonad sheath contractions variant (14)
